Organism: Homo sapiens
Source: miEAA, miRWalk GO mature

microRNAs (29):
- hsa-let-7a-5p
- hsa-let-7d
- hsa-let-7e
- hsa-let-7e-5p
- hsa-let-7g
- hsa-let-7i
- hsa-let-7i-5p
- hsa-miR-103a-3p
- hsa-miR-10a-5p
- hsa-miR-10b-5p
- hsa-miR-1229-3p
- hsa-miR-124-3p
- hsa-miR-128-3p
- hsa-miR-15b-5p
- hsa-miR-16-5p
- hsa-miR-192-5p
- hsa-miR-23a-3p
- hsa-miR-23b-3p
- hsa-miR-25-3p
- hsa-miR-26b-5p
- hsa-miR-30a-5p
- hsa-miR-30c-5p
- hsa-miR-30d-5p
- hsa-miR-324-3p
- hsa-miR-324-5p
- hsa-miR-328-3p
- hsa-miR-375-3p
- hsa-miR-484
- hsa-miR-615-3p

microRNA set: GO0004579 dolichyl diphosphooligosaccharide protein glycotransferase activity
